Organism: Homo sapiens
Source: Harmonizome dataset Kinase Library Serine Threonine Kinome Atlas
Set type: kinase
Association: substrate-kinase associations from high-thorughput phosphoproteomics data
Measurement: protein phosphorylation by PSPA

Genes (100):
CDK13, ZBTB44, TERT, CASP9, NCF4, TP53RK, PRICKLE3, EMSY, TOR4A, EGFR, BAHD1, CABLES1, DAPP1, KCNJ1, UBE2O, ATP8B1, FBXW7, TRA2A, TRA2B, DNTTIP1, IRS1, PDE3A, ARHGEF18, SNX6, TRPS1,
GOLGA4, IQGAP3, STRN4, DDX3X, TBC1D1, MAGI3, WDR62, APOBEC3B, SF3B1, CWC22, STK39, PALLD, ARHGAP19, SELENON, SRSF2, PIGB, SHC1, MPRIP, PAK6, CERT1, FARP2, DMXL1, TCF20, SASH1, PIP5K1C,
LPAR1, GPR15, MAP3K11, PREX1, SLC14A2, RGS18, CDR2L, ATOSB, SRRM2, PRKACG, PRKACA, DAPK3, TP53BP1, KNL1, ILF3, DONSON, SRSF10, TICRR, BMPER, CHKB, CHERP, KCNN2, PRM2, DUOX1, PRKACB,
GNA15, LIMK2, DGAT1, KCNH2, UBR5, ANXA2, SETD1A, EI24, TWIST1, NET1, TPPP, NCAPH, NHS, KCNJ11, MYOD1, JMJD6, CLK1, CLK2, CLK3, CLK4, ARHGEF2, DDX5, RHBDF2, GSK3A, IL2RA

Gene set: WNK4
WNK lysine deficient protein kinase 4. This gene encodes a member of the WNK family of serine-threonine protein kinases. The kinase is part of the tight junction complex in kidney cells, and regulates the balance between NaCl reabsorption and K(+) secretion. The kinase regulates the activities of several types of ion channels, cotransporters, and exchangers involved in electrolyte flux in epithelial cells. Mutations in this gene result in pseudohypoaldosteronism type IIB.[provided by RefSeq, Sep 2009] (NCBI Entrez Gene Database, 65266)
